Curated Gene Ontology annotations of one organism
Evidence codes: ISS sequence or structural similarity

AMP kinase activity (molecular function, GO:0004017)
- adk (Adenylate kinase): enables, ISS

cytoplasm (cellular component, GO:0005737)
- adk: located in, ISS

Organism: Streptomyces scabiei
